# Fasting glucose-related traits

Organism: Homo sapiens
Source: Harmonizome dataset GWAS Catalog SNP-Phenotype Associations
Set type: phenotype
Association: gene-phenotype associations by manual GWAS curation
Measurement: genetic association by data aggregation from genome-wide association and other genetic association studies

An fasting blood glucose measurement is a measurement of glucose in the blood of a patient at some defined time point after eating. (Experimental Factor Ontology, EFO_0004465)

Genes (13):
- G6PC2 (glucose-6-phosphatase catalytic subunit 2)
- MTNR1B (melatonin receptor 1B)
- GCKR (glucokinase regulator)
- ADCY5 (adenylate cyclase 5)
- MADD (MAP kinase activating death domain)
- FADS1 (fatty acid desaturase 1)
- CRY2 (cryptochrome circadian regulator 2)
- GLIS3 (GLIS family zinc finger 3)
- SLC2A2 (solute carrier family 2 member 2)
- PROX1-AS1 (PROX1 antisense RNA 1)
- SLC30A8 (solute carrier family 30 member 8)
- IGF1 (insulin like growth factor 1)
- TCF7L2 (transcription factor 7 like 2)

Link: https://www.ebi.ac.uk/gwas/search?query=Fasting glucose-related traits
